Organism: Xenopus tropicalis
Source: Alliance of Genome Resources disease annotations
Evidence codes: IEA electronic annotation

Associated genes (1):
- irf7 (interferon regulatory factor 7): implicated via orthology, IEA based on IRF7 (Hsa)

Disease: immunodeficiency 39
A primary immunodeficiency disease characterized by impaired interferon I and III production in response to influenza virus infection that has material basis in homozygous or compond heterozygous mutation in the IRF7 gene on chromosome 11p15.5.
Identifier: DOID:0111969
Synonyms: IMD39; IRF7-RELATED CONDITION
Parent terms: is a autosomal dominant disease; is a primary immunodeficiency disease
